Set: GOMF_TROPONIN_C_BINDING
Species: Homo sapiens
Database: MSigDB 2026.2.Hs, GO molecular function
Description: troponin C binding
Exact source: GO:0030172

Members (5):
TNNI3, TNNT3, TNNI2, TNNT2, TNNI1
